GO term: calcium-activated cation channel activity
Species: Candida albicans SC5314
Database: Gene Ontology annotations
Description: Enables the transmembrane transfer of an inorganic cation by a channel that opens when a calcium cation has been bound by the channel complex or one of its constituent parts.
Identifier: GO:0005227
Synonyms: calcium activated cation channel activity
Parent terms: is a monoatomic ion-gated channel activity; is a ligand-gated monoatomic cation channel activity
Aspect: molecular function
Evidence codes: IBA biological aspect of ancestor; IEA electronic annotation

Genes annotated directly (1):
- CAALFM_C304720CA (uncharacterized protein): enables, IBA

Genes annotated directly: enables, IEA; IBA (4):
CAALFM_C109430WA, PHM7, CAALFM_C106270WA, SPO75
